Organism: Homo sapiens
Source: DIANA-TarBase v9

Targets supported by HITS-CLIP (490):
AARS1, ABCA5, ABCG1, ABCG4, ABI1, ACACA, ACO2, ACTR10, ACTR3B, ACVR1, ACVR2A, ADAM10, ADAM22, ADM, AFF4, AHI1, AKAP12, AKAP6, AKAP9, ALAS1, ALCAM, AMN1, ANAPC11, ANK2, ANO3,
ANXA5, API5, ARB2A, ARF4, ARFGEF3, ARGLU1, ARHGAP26, ARHGEF12, ARHGEF37, ARID1A, ARID2, ARID4B, ARIH1, ARL6IP6, ARMH3, ARPC5, ASAP1, ASCC3, ATG10, ATMIN, ATP1A1, ATP1B2, ATP6V0D1, ATP8A1, BCAP31,
BEX3, BIVM, BIVM-ERCC5, BKGD, BLTP2, BNIP3, BPNT2, BPTF, BRD3, BRWD1, C1GALT1C1, CADM2, CADPS2, CALCOCO1, CAMK2G, CANX, CAVIN2, CBLN2, CCDC6, CCND1, CCND2, CCNT2, CDC27, CDC42SE2, CDC5L,
CDH13, CELF4, CENPS-CORT, CEP112, CEP290, CEP350, CFAP36, CHD2, CHD6, CHD8, CHD9, CHMP7, CLCN3, CLDN3, CLTC, CMIP, CNKSR2, CNN3, CNOT1, CNTN1, COPS2, CORT, CRIM1, CSDE1, CSNK1A1,
CTDSPL, CTHRC1, CTNNB1, CYFIP2, CYRIB, CYTH4, DCAF6, DCP1A, DDB1, DDI2, DDX46, DGKH, DHX30, DHX36, DICER1, DIP2C, DLK1, DMXL2, DNAJB9, DNAJC6, DOCK4, DST, DUSP6, DYNC1H1, DYNC2H1,
ECPAS, EEA1, EIF2B3, EIF2S2, EIF5B, ELP4, EMC2, ENSG00000248751, ENSG00000250264, ENSG00000256206, ENSG00000256861, ENSG00000257921, ENSG00000264058, ENSG00000282034, ENSG00000284057, ENSG00000285708, ENSG00000285827, ENSG00000285901, ENSG00000290315, EPC1, EPG5, EPHA7, EPRS1, ERG, EXOC6,
EXOC6B, FAHD2B, FAM169A, FAT1, FBXL4, FBXO31, FBXO38, FBXO41, FCHO2, FCHSD2, FGF9, FHIP1B, FIG4, FLT1, FNDC3A, FOXJ3, FOXP1, FRYL, FUBP1, GABRA4, GALNT16, GAREM1, GFAP, GFPT1, GGNBP2,
GIGYF2, GNAI3, GNAS, GNB1, GNPTAB, GOLGA5, GPBP1, GPR85, GRIA3, GRIN2A, GRM3, GTF2H1, GUK1, HECTD1, HELZ, HERC1, HIF1A, HIPK2, HIVEP2, HOOK1, HS6ST2, HSPA4, HUWE1, HYPK, IFT80,
IGF1, IL6ST, INPP5B, INSIG2, INTS2, IPO13, IPO5, IPO7, IPO8, IPO9, ITPKA, JAK2, JAKMIP3, JMY, KBTBD2, KCTD2, KDM1A, KDM4A, KDM5A, KIF1B, KIF5B, KLHL23, KLHL26, KMT2A, KMT5B,
KPNA6, LETM1, LIG3, LIG4, LMO7, LOC128125822, LRRC4, LRRFIP2, LRRTM2, LUC7L3, MACF1, MAGI2, MAN2A2, MANF, MAOB, MAP2, MAP3K7, MAPRE1, MAT2A, MATR3, MBNL2, MBNL3, MCCC1, MCM3AP, MED17,
MED22, MEF2C, MFSD8, MICALL1, MICU1, MINPP1, MIS12, MMP2, MPRIP, MRPL39, MSANTD3-TMEFF1, MSRA, MTMR1, MYBPC1, MYT1L, NAB1, NAP1L4, NAV1, NCOA3, NDFIP1, NDST3, NDUFS1, NEFM, NF1, NFIX,
NIPBL, NKAP, NLK, NPM1, NPTX2, NRBP1, NRF1, NSD1, NUP153, NUP214, NUP98, NXPE3, OGT, OLIG1, OPA1, ORC4, OXCT1, OXR1, PACRG, PACSIN1, PAIP2B, PAK5, PANX2, PCDH17, PCGF5,
PCID2, PCLO, PCNX1, PDCD6IP, PDE4B, PELI1, PGRMC2, PHC3, PHKB, PIP5K1C, PLCB1, PLCXD3, PLEKHH3, PNISR, POLK, POLR1F, POMGNT2, PPID, PPM1L, PPP4R2, PQBP1, PRDM2, PREP, PRR14L, PRRC2A,
PSMA1, PSMB2, PSMD1, PSMD3, PSMD5, PSME4, PTGS2, PTP4A1, PTPA, PTPRB, PTPRD, PTPRK, PUM2, PURA, RAB21, RAB22A, RAC1, RALGAPA2, RANBP2, RANBP6, RAP1GDS1, RAP2A, RAPGEF2, RASA1, RBIS,
RBPJ, RBX1, RC3H1, RC3H2, RETREG1, RNF111, RNF130, ROCK2, RPS3A, RSC1A1, RUSC2, SACM1L, SATB1, SCAF4, SCAF8, SCAMP1, SCAPER, SCN2A, SDHB, SECISBP2, SEPTIN7, SETD2, SF3A1, SF3B1, SF3B3,
SGPP1, SHANK1, SIK3, SIRT1, SLAIN2, SLC25A13, SLC25A23, SLC25A3, SLC25A46, SLC30A1, SLC35F5, SLC4A1AP, SLITRK1, SLITRK3, SMARCA2, SMOC1, SMURF1, SND1, SNX14, SNX4, SOS1, SPART, SPG11, SPOPL, SPRY1,
SPTAN1, SPTBN1, SPTBN2, SPTBN4, SRCAP, SRGAP1, SRSF2, SSR3, STMN2, SUCLG1, SUZ12, SYTL5, TADA2A, TAF4, TANC1, TAOK1, TAP1, TAP2, TBC1D10A, TBC1D12, TBC1D4, TBL1XR1, TBPL1, TEKT1, TENT4B,
TIGD7, TIMM17A, TJP1, TM9SF2, TMED9, TMEFF1, TMEM167A, TMEM64, TMX4, TNIK, TNK2, TNKS, TRAPPC8, TRIB1, TRIM28, TRIM62, TRIO, TSFM, TSPAN13, TSPAN3, TTC14, TTC21B, TTI1, TUBB2A, TWF1,
UBA3, UBE2E1, UBE2G1, UBQLN2, UBR1, UGCG, UGT8, UHMK1, UQCRB, UQCRC1, UQCRFS1, USP9X, UTRN, VCPIP1, VIM, VIRMA, VPS13A, VPS13B, VPS13C, VPS16, VPS33A, VPS9D1, WDR17, WDR47, WIPF2,
YAP1, ZBTB24, ZC3H13, ZCCHC14, ZDBF2, ZFAND5, ZFC3H1, ZFHX3, ZFR, ZFYVE16, ZMYM2, ZMYM3, ZMYND11, ZMYND8, ZNF608

Targets supported by HITS-CLIP, Luciferase Reporter Assay (1):
- STAT3 (signal transducer and activator of transcription 3)

Targets supported by HITS-CLIP, PAR-CLIP (6):
DHX15, EIF4G2, CNOT7, HNRNPM, ADGRL2, SMARCE1

Targets supported by Luciferase Reporter Assay (3):
- FOXO1 (forkhead box O1)
- BMI1 (BMI1 proto-oncogene, polycomb ring finger)
- SOX9 (SRY-box transcription factor 9)

Targets supported by PAR-CLIP (64):
- LMAN2L (lectin, mannose binding 2 like)
- EIF3M (eukaryotic translation initiation factor 3 subunit M)
- RIPK4 (receptor interacting serine/threonine kinase 4)
- GAL (galanin and GMAP prepropeptide)
- TOR1AIP2 (torsin 1A interacting protein 2)
- RAD23B (RAD23 nucleotide excision repair protein B)
- PLCB3 (phospholipase C beta 3)
- PCBP1 (poly(rC) binding protein 1)
- POLDIP2 (DNA polymerase delta interacting protein 2)
- HSPH1 (heat shock protein family H (Hsp110) member 1)
- RAE1 (ribonucleic acid export 1)
- YWHAE (tyrosine 3-monooxygenase/tryptophan 5-monooxygenase activation protein epsilon)
- TMX3 (thioredoxin related transmembrane protein 3)
- AGO1 (argonaute RISC component 1)
- TUBA1B (tubulin alpha 1b)
- PRPS1L1 (phosphoribosyl pyrophosphate synthetase 1 like 1)
- LZTR1 (leucine zipper like post translational regulator 1)
- MRPL44 (mitochondrial ribosomal protein L44)
- PPTC7 (protein phosphatase targeting COQ7)
- MESD (mesoderm development LRP chaperone)
- HOXA9 (homeobox A9)
- SAV1 (salvador family WW domain containing protein 1)
- FAM114A2 (family with sequence similarity 114 member A2)
- ZNF703 (zinc finger protein 703)
- RPS4X (ribosomal protein S4 X-linked)
- MED13 (mediator complex subunit 13)
- CALM2 (calmodulin 2)
- ALDH1A2 (aldehyde dehydrogenase 1 family member A2)
- SON (SON DNA and RNA binding protein)
- COX6A1 (cytochrome c oxidase subunit 6A1)
- FIGNL1 (fidgetin like 1)
- MIER3 (MIER family member 3)
- ABHD13 (abhydrolase domain containing 13)
- MKI67 (marker of proliferation Ki-67)
- TRAPPC11 (trafficking protein particle complex subunit 11)
- ICE1 (interactor of little elongation complex ELL subunit 1)
- NEFL (neurofilament light chain)
- HOOK3 (hook microtubule tethering protein 3)
- UTP18 (UTP18 small subunit processome component)
- TOB1 (transducer of ERBB2, 1)
- EIF1AX (eukaryotic translation initiation factor 1A X-linked)
- TM7SF3 (transmembrane 7 superfamily member 3)
- NUFIP2 (nuclear FMR1 interacting protein 2)
- TSLIG3A (tRNA splicing ligase complex subunit 3A)
- FICD (FIC domain protein adenylyltransferase)
- COPB1 (coat protein complex I subunit beta 1)
- EAF1 (ELL associated factor 1)
- MRPL15 (mitochondrial ribosomal protein L15)
- HNRNPDL (heterogeneous nuclear ribonucleoprotein D like)
- TOMM40 (translocase of outer mitochondrial membrane 40)
- SUGP2 (SURP and G-patch domain containing 2)
- ZBTB10 (zinc finger and BTB domain containing 10)
- SHPRH (SNF2 histone linker PHD RING helicase)
- GIGYF1 (GRB10 interacting GYF protein 1)
- BCL7A (BAF chromatin remodeling complex subunit BCL7A)
- TMEM245 (transmembrane protein 245)
- RNF11 (ring finger protein 11)
- MIEF1 (mitochondrial elongation factor 1)
- NRARP (NOTCH regulated ankyrin repeat protein)
- QKI (QKI, KH domain containing RNA binding)
- RBBP7 (RB binding protein 7, chromatin remodeling factor)
- NFIA (nuclear factor I A)
- PMAIP1 (phorbol-12-myristate-13-acetate-induced protein 1)
- CDK2AP2 (cyclin dependent kinase 2 associated protein 2)

microRNA: hsa-miR-544a
